Organism: Homo sapiens
Source: Enrichr library DisGeNET
Set type: genes associated with a disease
Resource: https://www.disgenet.org

Genes (35):
AHSA1 AICDA AIMP2 BRAF CRK EGFR EPHB2 ERBB2 GRAP2 GRB7 HSPB1 HSPB2 HSPB3 KRAS KRT20 LIAT1 MAP2K7 MAPK1 MAPK14 MGMT MIB1 MKI67 MT-CO2 PDCD4 PECAM1
POLDIP2 PTGS2 RAD51 RNF19A SAFB SI SLC67A1 SOCS1 SOCS3 TP53

Gene set: Barrett's Adenocarcinoma
